Organism: Mus musculus
Source: MSigDB 2026.2.Mm, Mammalian Phenotype Ontology

Members (28):
Rimbp2 Cacng2 Prrt2 Dner Gprasp2 Cbln1 Cplx1 Dlg3 Lhx5as1 Zdhhc7 Nedd4 Shank3 Igsf11 Mecp2 Rps23rg1 Syt1 Thrb Lrrtm3 Lrrc4b Clta Ip6k1 Pacsin1 Tmem108 Cacna1a Cadps
Snap91 Trpc4 Camk4

Gene list: MP_DECREASED_EXCITATORY_POSTSYNAPTIC_CURRENT_AMPLITUDE
reduction in the size (height or maximum displacement) of the evoked excitatory postsynaptic current wave
Exact source: MP:0011270
